# nemaline myopathy

Organism: Rattus norvegicus
Source: Rat Genome Database disease ontology annotations
Evidence codes: ISO sequence orthology; ISS sequence or structural similarity

A congenital myopathy characterized by generally non-progressive muscle weakness of varying severity and problems with the tone and contraction of skeletal muscles. The muscle cells contain abnormal clumps of threadlike material called nemaline bodies.

Genes annotated directly (8):
- Flnc (filamin C): ISO from ClinVar PMID:25741868
- Tpm2 (tropomyosin 2): ISO from ClinVar PMID:25741868
- Tpm3 (tropomyosin 3): susceptibility, ISO PMID:7704029
- Klhl41 (kelch-like family member 41): ISS from MouseDO
- Ankrd1 (ankyrin repeat domain 1): ISO PMID:14516314
- Acta1 (actin, alpha 1, skeletal muscle): ISO from ClinVar PMID:19562689
- Neb (nebulin): ISO from ClinVar PMID:12207938; ISO from ClinVar PMID:16199547
- Mypn (myopalladin): ISO from ClinVar PMID:25741868

Further genes annotated to more specific terms (10):
Myo18b, Casr, Cfl2, Kbtbd13, Lmod3, Mvk, Tnnt1, Selenon, Klhl40, Rif1

Identifier: DOID:3191
Synonyms: nemaline body disease; nemaline myopathies; nemaline rod disease; nemaline rod myopathy; Rod Body Disease; Rod-Body Myopathies
Parent terms: is a congenital myopathy
Child terms with annotated genes: Klippel-Feil syndrome 4 (1); congenital myopathy 4B (2); nemaline myopathy 3 (1); nemaline myopathy 2 (4); nemaline myopathy 9 (1); nemaline myopathy 8 (1); nemaline myopathy 10 (1); nemaline myopathy 11 (1); nemaline myopathy 7 (1); nemaline myopathy 6 (1); Myopathy, Actin, Congenital, with Excess of Thin Myofilaments (1); Intranuclear Rod Myopathy (1); nemaline myopathy 5 (2)
